Organism: Rattus norvegicus
Source: Alliance of Genome Resources disease annotations
Evidence codes: IEA electronic annotation

Associated genes (3):
- Ptpn13 (protein tyrosine phosphatase, non-receptor type 13): marker via orthology, IEA based on PTPN13 (Hsa)
- Mill1 (MHC I like leukocyte 1): marker via orthology, IEA based on MICA (Hsa)
- Chrna5 (cholinergic receptor nicotinic alpha 5 subunit): marker via orthology, IEA based on CHRNA5 (Hsa)

Further genes annotated to more specific terms (1):
Slc7a5

Disease: lung large cell carcinoma
Identifier: DOID:4556
Synonyms: large cell carcinoma of lung
Parent terms: is a lung non-small cell carcinoma; is a large cell carcinoma
Child terms with annotated genes: large cell neuroendocrine carcinoma (1)
